Organism: Homo sapiens
Source: Probes & Drugs

Targets (4):
- NS5B: inhibitor; biochemical pActivity 7.09; cellular pActivity 7.2; drug target
- CYP3A4 (cytochrome P450 family 3 subfamily A member 4): biochemical pActivity 5.08
- MGR_0879: biochemical pActivity 4.62
- CYP2C9 (cytochrome P450 family 2 subfamily C member 9): biochemical pActivity 4.22

Compound: SOFOSBUVIR
